# constrictive pericarditis

Organism: Homo sapiens
Source: Harmonizome dataset DISEASES Text-mining Gene-Disease Association Evidence Scores
Set type: disease
Association: gene-disease associations from automated text-mining of biomedical literature
Measurement: association by text-mining

Genes (25):
- SSX2IP (SSX family member 2 interacting protein)
- ADA (adenosine deaminase)
- ALB (albumin)
- PATE1 (prostate and testis expressed 1)
- SIGLEC10 (sialic acid binding Ig like lectin 10)
- TRIM37 (tripartite motif containing 37)
- NPPA (natriuretic peptide A)
- GREM2 (gremlin 2, DAN family BMP antagonist)
- POU5F1 (POU class 5 homeobox 1)
- NOTCH1 (notch receptor 1)
- ACTA1 (actin alpha 1, skeletal muscle)
- ABCC2 (ATP binding cassette subfamily C member 2)
- GOLPH3 (golgi phosphoprotein 3)
- TRIM21 (tripartite motif containing 21)
- PRAC1 (PRAC1 small nuclear protein)
- CRP (C-reactive protein)
- KLF4 (KLF transcription factor 4)
- PIDD1 (p53-induced death domain protein 1)
- DLL1 (delta like canonical Notch ligand 1)
- REN (renin)
- SERPINA1 (serpin family A member 1)
- RUNX2 (RUNX family transcription factor 2)
- BMP2 (bone morphogenetic protein 2)
- MEFV (MEFV innate immunity regulator, pyrin)
- LCK (LCK proto-oncogene, Src family tyrosine kinase)
